GO0016702 oxidoreductase activity acting on single donors with incorporation of molecular oxygen incorporation of two atoms of oxygen
Homo sapiens, miEAA, miRWalk GO mature

microRNAs (97):
- hsa-miR-425-3p
- hsa-miR-196b-5p
- hsa-miR-149-5p
- hsa-miR-222-3p
- hsa-miR-1301-3p
- hsa-miR-181a-5p
- hsa-miR-320a-3p
- hsa-miR-124-3p
- hsa-miR-17-5p
- hsa-miR-99a-5p
- hsa-miR-375-3p
- hsa-miR-3934-5p
- hsa-miR-708-5p
- hsa-miR-877-3p
- hsa-miR-186-5p
- hsa-miR-215-5p
- hsa-miR-935
- hsa-miR-324-3p
- hsa-miR-326
- hsa-miR-148b-3p
- hsa-miR-361-5p
- hsa-miR-21-5p
- hsa-miR-1229-3p
- hsa-miR-1-3p
- hsa-miR-766-3p
- hsa-miR-28-3p
- hsa-miR-769-5p
- hsa-miR-505-3p
- hsa-miR-378c
- hsa-miR-19b-3p
- hsa-miR-378a-3p
- hsa-miR-99b-3p
- hsa-miR-615-3p
- hsa-miR-122-5p
- hsa-let-7c-5p
- hsa-miR-18a-3p
- hsa-miR-146b-5p
- hsa-miR-101-3p
- hsa-miR-98-5p
- hsa-miR-92b-3p
- hsa-miR-137-3p
- hsa-miR-335-5p
- hsa-miR-652-3p
- hsa-let-7i-5p
- hsa-miR-143-3p
- hsa-miR-760
- hsa-miR-221-3p
- hsa-miR-92a-3p
- hsa-miR-23b-3p
- hsa-miR-125a-3p
- hsa-miR-423-5p
- hsa-miR-20a-5p
- hsa-miR-34a-5p
- hsa-miR-29a-3p
- hsa-miR-155-5p
- hsa-miR-331-3p
- hsa-miR-31-5p
- hsa-miR-548b-3p
- hsa-miR-1908-5p
- hsa-miR-193b-3p
- hsa-miR-106b-3p
- hsa-miR-30a-5p
- hsa-miR-29b-3p
- hsa-miR-425-5p
- hsa-miR-378a-5p
- hsa-let-7a-5p
- hsa-miR-23a-3p
- hsa-miR-941
- hsa-miR-96-5p
- hsa-miR-484
- hsa-miR-744-5p
- hsa-miR-1260b
- hsa-miR-320c
- hsa-miR-320b
- hsa-let-7b-5p
- hsa-miR-26a-5p
- hsa-miR-100-5p
- hsa-miR-877-5p
- hsa-miR-26b-5p
- hsa-miR-296-3p
- hsa-miR-550a-5p
- hsa-miR-192-5p
- hsa-miR-328-3p
- hsa-miR-9-5p
- hsa-miR-93-5p
- hsa-let-7e-5p
- hsa-miR-29c-3p
- hsa-miR-605-5p
- hsa-miR-196a-5p
- hsa-miR-183-5p
- hsa-miR-1226-3p
- hsa-miR-454-3p
- hsa-miR-128-3p
- hsa-miR-130b-3p
- hsa-miR-505-5p
- hsa-miR-132-3p
- hsa-miR-16-5p
